abnormal small intestinal crypt cell physiology
Mus musculus, Mouse Genome Informatics, Mammalian Phenotype annotations of single-gene genotypes

any functional anomaly of the cells that make up the tubular intestinal glands found in the mucosal membranes of the small intestine

Identifier: MP:0010156
Parent terms: is a abnormal intestinal epithelium physiology
Child terms with annotated genes: increased small intestinal crypt cell apoptosis (4); abnormal small intestinal crypt cell proliferation (6); abnormal Paneth cell physiology (1)

Genes whose perturbation gives this phenotype (2):
- Cftr (CF transmembrane conductance regulator): Cftr<tm1Hsc>/Cftr<tm1Hsc> PMID:8589719; Cftr<tm1Eur>/Cftr<tm1Eur> PMID:22711878
- Tigar (Trp53 induced glycolysis regulatory phosphatase): Tigar<Gt(EUCE0047g05)Hmgu>/Tigar<Gt(EUCE0047g05)Hmgu> PMID:23726973

Further genes annotated to more specific terms (9):
- Glp2r (glucagon-like peptide 2 receptor)
- Mex3a (mex3 RNA binding family member A)
- Ap1m2 (adaptor protein complex AP-1, mu 2 subunit)
- Tert (telomerase reverse transcriptase)
- Prkdc (protein kinase, DNA activated, catalytic polypeptide)
- Slc6a4 (solute carrier family 6 (neurotransmitter transporter, serotonin), member 4)
- Ptgs1 (prostaglandin-endoperoxide synthase 1)
- Ctnnb1 (catenin beta 1)
- Stx2 (syntaxin 2)
